Synaptic term: perisynaptic extracellular matrix
Species: Homo sapiens
Database: SynGO expert annotations, shown on human orthologs
Identifier: GO:0098966
Parent terms: under extrasynaptic space

Genes annotated directly (6):
- ACAN (aggrecan): (Cultured neurons, Antibody, Confocal) PMID 27615741
- TNC (tenascin C): (Intact tissue, none of the above, Mass-spectrometry, Biochemical fractionation) PMID 16452087
- TNR (tenascin R): (Intact tissue, Antibody, Electron Microscopy) PMID 11598921
- BCAN (brevican): (Intact tissue, Antibody, Electron Microscopy, Microscopy) PMID 10414531; (Cultured neurons, Antibody, Confocal) PMID 16503162
- NCAN (neurocan): (Intact tissue, Antibody, Electron Microscopy) PMID 30356641; (Intact tissue, Antibody, Electron Microscopy) PMID 29670169
- SLIT2 (slit guidance ligand 2): (Intact tissue, Over-expression, Mass-spectrometry) PMID 34686348
